# Activation myeloid cell, Brain

Organism: Mus musculus
Source: CellMarker 2.0
Tissue: Brain
Condition: normal

Marker genes (6):
- Cd86 (CD86 antigen): experiment (PMID 34311763)
- Cd68 (CD68 antigen): experiment (PMID 34311763)
- Mertk (MER proto-oncogene tyrosine kinase): experiment (PMID 34311763)
- Fcgr1 (Fc receptor, IgG, high affinity I): reported as CD64; experiment (PMID 34311763)
- H2 (histocompatibility-2, MHC): experiment (PMID 34311763)
- Itgax (integrin alpha X): experiment (PMID 34311763)

Papers: High-parameter cytometry unmasks microglial cell spatio-temporal response kinetics in severe neuroinflammatory disease. Journal of neuroinflammation 2021 (PMID 34311763)
